microRNA set: GO0060135 maternal process involved in female pregnancy
Species: Homo sapiens
Database: miEAA, miRWalk GO mature

microRNAs (38):
- hsa-miR-1226-3p
- hsa-miR-346
- hsa-miR-26a-5p
- hsa-miR-223-3p
- hsa-miR-125a-5p
- hsa-miR-92a-3p
- hsa-miR-125b-5p
- hsa-miR-375-3p
- hsa-miR-324-5p
- hsa-miR-769-5p
- hsa-miR-17-5p
- hsa-miR-30a-5p
- hsa-let-7b-5p
- hsa-miR-18a-3p
- hsa-miR-9-3p
- hsa-miR-124-3p
- hsa-miR-26b-5p
- hsa-miR-106b-3p
- hsa-miR-25-3p
- hsa-miR-652-3p
- hsa-miR-744-5p
- hsa-miR-7-5p
- hsa-miR-16-5p
- hsa-miR-335-5p
- hsa-miR-193b-3p
- hsa-miR-199a-5p
- hsa-miR-615-3p
- hsa-miR-215-5p
- hsa-miR-149-5p
- hsa-miR-98-5p
- hsa-miR-1-3p
- hsa-miR-330-5p
- hsa-miR-186-5p
- hsa-miR-183-5p
- hsa-miR-425-5p
- hsa-miR-192-5p
- hsa-miR-221-3p
- hsa-miR-34a-5p
